GO term: innate immune response
Species: Danio rerio
Database: Gene Ontology annotations
Description: Innate immune responses are defense responses mediated by germline encoded components that directly recognize components of potential pathogens.
Identifier: GO:0045087
Synonyms: innate immunity; nonspecific immune response
Parent terms: is a immune response; is a defense response to symbiont
Child terms with annotated genes: complement activation, lectin pathway (1); innate immune response in mucosa (1); natural killer cell activation involved in immune response (1); response to type I interferon (3); response to type II interferon (2); antibacterial innate immune response (2); antiviral innate immune response (14)
Aspect: biological process
Evidence codes: IBA biological aspect of ancestor; IEA electronic annotation; IGI genetic interaction; IMP mutant phenotype; ISS sequence or structural similarity

Genes annotated directly (15):
- caiap (CARD- and ANK-containing Inflammasome Adaptor Protein): acts upstream of or within, IGI with caspa, ZFIN:ZDB-MRPHLNO-180823-3 PMID:29123523; IGI with ZFIN:ZDB-MRPHLNO-170915-8, ZFIN:ZDB-MRPHLNO-180823-3 PMID:29123523; IMP PMID:29123523
- caspa (caspase a): acts upstream of or within, IGI with ZFIN:ZDB-MRPHLNO-180823-3 PMID:29123523
- cftr (CF transmembrane conductance regulator): acts upstream of or within, IMP PMID:32849617
- cgasa (cyclic GMP-AMP synthase a): acts upstream of or within, IMP PMID:32285982
- cybc1 (cytochrome b-245 chaperone 1): involved in, ISS
- ddx41 (DEAD-box helicase 41): acts upstream of or within, IMP PMID:29942316
- myd88 (MYD88 innate immune signal transduction adaptor): acts upstream of or within, IMP PMID:16552074 | involved in, IBA
- ptpn6 (protein tyrosine phosphatase non-receptor type 6): acts upstream of or within, IMP PMID:23335748
- pycard (PYD and CARD domain containing): acts upstream of or within, IGI with ZFIN:ZDB-MRPHLNO-170915-8, ZFIN:ZDB-MRPHLNO-180823-3 PMID:29123523 | involved in, IEA
- rnaset2 (ribonuclease T2): involved in, ISS
- si:ch1073-75o15.3 (si:ch1073-75o15.3): acts upstream of or within, IMP PMID:29942316
- siral1 (SIR2 antiphage like 1): involved in, IMP PMID:40705877
- stat6 (signal transducer and activator of transcription 6, interleukin-4 induced): acts upstream of or within, IMP PMID:29942316
- sting1 (stimulator of interferon response cGAMP interactor 1): acts upstream of or within, IMP PMID:29942316; IMP PMID:32285982 | involved in, IBA
- traf6 (TNF receptor-associated factor 6): acts upstream of or within, IMP PMID:20851470 | involved in, IBA

Genes annotated directly: involved in, IBA (34):
rela, adam15, si:dkey-183c6.9, trim35-13, btr04, trim35-10, btr02, trim35-25, trim35-21, wfdc2, trim35-23, trim62.1, trim35-45, si:ch211-114c12.5, trim35-14, si:dkey-18p12.4, si:dkey-219e21.4, ptx3b, si:ch211-175l6.2, trim35-4, si:ch73-364h19.2, bspry, trim33l, trim35-22, ecsit,
trim35-44, trim35-40, si:dkey-219e21.2, ptx3a, trim35-33, trim54, shfl, trim107, trim35-34

Genes annotated directly: involved in, IEA (89):
- bpifcl (BPI fold containing family C, like)
- btr05 (bloodthirsty-related gene family, member 5)
- btr07 (bloodthirsty-related gene family, member 7)
- btr09 (bloodthirsty-related gene family, member 9)
- btr14 (bloodthirsty-related gene family, member 14)
- btr18 (bloodthirsty-related gene family, member 18)
- btr22 (bloodthirsty-related gene family, member 22)
- btr23 (bloodthirsty-related gene family, member 23)
- btr24 (bloodthirsty-related gene family, member 24)
- btr25 (bloodthirsty-related gene family, member 25)
- btr26 (bloodthirsty-related gene family, member 26)
- btr30 (bloodthirsty-related gene family, member 30)
- btr33 (bloodthirsty-related gene family, member 33)
- chadla (chondroadherin like a)
- dapk1 (death associated protein kinase 1)
- ftr01 (finTRIM family, member 1)
- ftr02 (finTRIM family, member 2)
- ftr03 (finTRIM family, member 3)
- ftr05 (finTRIM family, member 5)
- ftr06 (finTRIM family, member 6)
- ftr07 (finTRIM family, member 7)
- ftr11 (finTRIM family, member 11)
- ftr12 (finTRIM family, member 12)
- ftr13 (finTRIM family, member 13)
- ftr14 (finTRIM family, member 14)
- ftr15 (finTRIM family, member 15)
- ftr16 (finTRIM family, member 16)
- ftr20 (finTRIM family, member 20)
- ftr22 (finTRIM family, member 22)
- ftr23 (finTRIM family, member 23)
- ftr24 (finTRIM family, member 24)
- ftr26 (finTRIM family, member 26)
- ftr27 (finTRIM family, member 27)
- ftr29 (finTRIM family, member 29)
- ftr30 (finTRIM family, member 30)
- ftr31 (finTRIM family, member 31)
- ftr33 (finTRIM family, member 33)
- ftr34 (finTRIM family, member 34)
- ftr35 (finTRIM family, member 35)
- ftr36 (finTRIM family, member 36)
- ftr37 (finTRIM family, member 37)
- ftr38 (finTRIM family, member 38)
- ftr41 (finTRIM family, member 41)
- ftr42 (finTRIM family, member 42)
- ftr51 (finTRIM family, member 51)
- ftr55 (finTRIM family, member 55)
- ftr56 (finTRIM family, member 56)
- ftr57 (finTRIM family, member 57)
- ftr58 (finTRIM family, member 58)
- ftr59 (finTRIM family, member 59)
- ftr61 (finTRIM family, member 61)
- ftr64 (finTRIM family, member 64)
- ftr65 (finTRIM family, member 65)
- ftr66 (finTRIM family, member 66)
- ftr72 (finTRIM family, member 72)
- ftr73 (finTRIM family, member 73)
- ftr76 (finTRIM family, member 76)
- ftr80 (finTRIM family, member 80)
- ftr81 (finTRIM family, member 81)
- ftr84 (finTRIM family, member 84)
- ftr85 (finTRIM family, member 85)
- ftr87 (finTRIM family, member 87)
- ftr88 (finTRIM family, member 88)
- ftr91 (finTRIM family, member 91)
- ftr93 (finTRIM family, member 93)
- ftr94 (finTRIM family, member 94)
- ftr95 (finTRIM family, member 95)
- gbp3 (guanylate binding protein 3)
- gbp4 (guanylate binding protein 4)
- irak1 (interleukin 1 receptor associated kinase 1)
- irak4 (interleukin 1 receptor associated kinase 4)
- ly96 (lymphocyte antigen 96)
- nlrb5 (NOD-like receptor family B, member 5)
- nlrp3l (NACHT, LRR and PYD domains-containing protein 3-like)
- rnf135 (ring finger protein 135)
- si:ch211-216p19.6 (si:ch211-216p19.6)
- si:ch211-247l8.10 (si:ch211-247l8.10)
- si:ch211-66k16.27 (si:ch211-66k16.27)
- si:dkey-29p10.4 (si:dkey-29p10.4)
- si:dkey-46i9.6 (si:dkey-46i9.6)
- tlr2 (toll-like receptor 2)
- tlr4al (toll-like receptor 4a, like)
- tlr4ba (toll-like receptor 4b, duplicate a)
- tlr4bb (toll-like receptor 4b, duplicate b)
- trim25l (tripartite motif containing 25, like)
- trim65 (tripartite motif containing 65)
- trim8a (tripartite motif containing 8a)
- zgc:153935 (zgc:153935)
- zgc:173581 (zgc:173581)

Shown not to apply (1):
- nrros (negative regulator of reactive oxygen species): involved in, ISS

Further genes annotated to more specific terms (22):
dhx15 spi1b stat2 ifnphi3 ism1 hist2h2l rbm47 fbxo3 ifit15 ifnu ifit12 sirt7 serinc5 prmt2 hamp zdhhc1 zdhhc11 otud6b colec11 ifit11 ifng1r stat1b
